hsa-miR-3162-3p
Homo sapiens, Harmonizome dataset TargetScan Predicted Conserved microRNA Targets

Link: http://www.targetscan.org/cgi-bin/targetscan/vert_70/targetscan.cgi?mirg=hsa-miR-3162-3p
Set type: microRNA
Association: target gene-microRNA associations predicted using conserved miRNA seed sequences
Measurement: association by computational motif search

Genes (63):
LRP6 TBR1 TM7SF3 SENP1 GRPEL2 PLG DEDD BAZ2A DIO2 CLEC16A AGO1 SYNGAP1 RNF144B CABP4 COPS2 NCOA5 PRRG3 GRIN2B BCL2 CTNNB1 CORO2B ALKBH5 KMT2D DAZAP2 ARX
CDC25A IVNS1ABP PPP2R2A DCAF12 MECP2 TENT5C MITF MEX3D NBEA PLPP3 MEX3C LCOR NAP1L1 RNF41 RAP2B MTMR3 CREB1 CHST11 TNPO1 BHLHE41 NUAK1 GOLGA2 SRGAP1 ACVR2B AK4
FAM120C ALX4 MSL1 AGAP2 TLK2 PAX7 FOXN3 DENND11 MEX3A ZNF24 CXADR IGF2BP1 GATAD2B
